Organism: Homo sapiens
Source: miEAA, GO Annotations indirect mature

microRNAs (66):
hsa-miR-1-3p, hsa-miR-101-3p, hsa-miR-103a-3p, hsa-miR-1252-3p, hsa-miR-126-3p, hsa-miR-1260b, hsa-miR-135a-5p, hsa-miR-135b-5p, hsa-miR-137-3p, hsa-miR-139-5p, hsa-miR-140-3p, hsa-miR-144-3p, hsa-miR-155-5p, hsa-miR-15b-5p, hsa-miR-16-5p, hsa-miR-186-5p, hsa-miR-192-5p, hsa-miR-205-5p, hsa-miR-215-5p, hsa-miR-218-5p, hsa-miR-221-5p, hsa-miR-25-3p, hsa-miR-26b-5p, hsa-miR-30c-1-3p, hsa-miR-3128,
hsa-miR-3140-5p, hsa-miR-3163, hsa-miR-32-5p, hsa-miR-323a-5p, hsa-miR-324-5p, hsa-miR-331-3p, hsa-miR-335-5p, hsa-miR-33a-5p, hsa-miR-3614-3p, hsa-miR-363-3p, hsa-miR-3646, hsa-miR-367-3p, hsa-miR-410-3p, hsa-miR-4287, hsa-miR-4685-3p, hsa-miR-4720-5p, hsa-miR-4729, hsa-miR-4766-5p, hsa-miR-4780, hsa-miR-4799-3p, hsa-miR-488-3p, hsa-miR-539-5p, hsa-miR-548v, hsa-miR-5588-5p, hsa-miR-5689,
hsa-miR-580-3p, hsa-miR-582-5p, hsa-miR-591, hsa-miR-619-3p, hsa-miR-623, hsa-miR-646, hsa-miR-6502-3p, hsa-miR-6780b-3p, hsa-miR-7106-3p, hsa-miR-7849-3p, hsa-miR-7851-3p, hsa-miR-8073, hsa-miR-889-5p, hsa-miR-9-5p, hsa-miR-92a-3p, hsa-miR-92b-3p

microRNA set: monoatomic cation:bicarbonate symporter activity (GO:0140410)
